Cell type: Natural regulatory T (Treg) cell, Blood
Species: Homo sapiens
Database: CellMarker 2.0
Cell Ontology: CL:0000903
Papers: Human treg cells are characterized by low/negative CD6 expression. Cytometry. Part A : the journal of the International Society for Analytical Cytology 2014 (PMID 25088497)
Tissue: Blood
Condition: normal

Marker genes (1):
- CD6 (CD6 molecule): experiment (PMID 25088497)
